# SCAF8

Organism: Homo sapiens
Source: miEAA, miRTarBase mature

microRNAs (4):
hsa-let-7b-5p, hsa-miR-29b-3p, hsa-miR-877-3p, hsa-miR-92a-3p
